pyridoxal
Homo sapiens, Harmonizome dataset GeneRIF Biological Term Annotations

Set type: biological term
Association: gene-biological term associations from literature-supported statements describing functions of genes
Measurement: association by literature curation

Genes (9):
- ALDH7A1 (aldehyde dehydrogenase 7 family member A1)
- CBS (cystathionine beta-synthase)
- GAD2 (glutamate decarboxylase 2)
- IGFBP1 (insulin like growth factor binding protein 1)
- ODC1 (ornithine decarboxylase 1)
- PDXK (pyridoxal kinase)
- PDXP (pyridoxal phosphatase)
- PNPO (pyridoxamine 5'-phosphate oxidase)
- SEPSECS (Sep (O-phosphoserine) tRNA:Sec (selenocysteine) tRNA synthase)
